microRNA: hsa-miR-766-5p
Species: Homo sapiens
Database: DIANA-TarBase v9

Targets supported by HITS-CLIP (2122):
A2M, AACS, AADAT, AAK1, AARS1, ABAT, ABCA2, ABCA3, ABCA8, ABCC5, ABCG1, ABCG2, ABCG4, ABHD13, ABHD14A-ACY1, ABHD17B, ABHD3, ABR, ACAD11, ACADSB, ACAP2, ACE, ACKR3, ACO2, ACSL3,
ACSL5, ACTR10, ACVR1B, ACVR2A, ACY1, ADAM10, ADAM22, ADARB1, ADCY2, ADCY3, ADCY5, ADCY9, ADD3, ADGRB1, ADGRE2, ADGRF5, ADGRL1, ADGRL3, ADORA1, ADRM1, AFDN, AFF3, AFG3L2, AGAP1, AGAP2,
AGAP3, AGFG1, AGL, AGPAT1, AGTPBP1, AHCTF1, AHCYL1, AHCYL2, AIFM1, AJM1, AKAP1, AKAP12, AKAP13, AKAP9, ALDH2, ALDH3A2, ALDH4A1, ALDH6A1, ALDH9A1, ALDOC, ALG2, ALMS1, ALS2, AMER2, AMIGO1,
AMOT, AMOTL1, AMOTL2, ANK2, ANKH, ANKHD1, ANKHD1-EIF4EBP3, ANKIB1, ANKMY2, ANKRD11, ANKRD34B, ANKRD45, ANKS1B, ANLN, ANO1, ANO10, ANO4, ANXA7, AOC3, AP1G1, AP1M1, AP2A1, AP3B1, AP3M2, AP5M1,
AP5Z1, APBA2, API5, APLP1, AQP4, AQR, ARF1, ARF3, ARFGEF3, ARFIP1, ARGLU1, ARHGAP1, ARHGAP21, ARHGAP29, ARHGDIB, ARHGEF17, ARHGEF37, ARHGEF9, ARID5B, ARL5B, ARMCX1, ARMCX2, ARMH3, ARNT2, ARRDC2,
ARRDC4, ASAH1, ASB1, ASB2, ASCC3, ASNS, ASPHD1, ASPNAT, ASTN1, ASXL1, ASXL3, ATF6, ATG13, ATG2B, ATL2, ATMIN, ATOH8, ATP11A, ATP13A1, ATP13A2, ATP1A1, ATP1A2, ATP1A3, ATP1B2, ATP2A2,
ATP2B3, ATP5MG, ATP5PB, ATP6AP1, ATP6AP2, ATP6V0A1, ATP6V0B, ATP6V0C, ATP8B2, ATR, ATRN, ATRNL1, ATRX, ATXN1, ATXN1L, ATXN2, AUP1, B3GALNT1, B3GAT1, B4GALNT1, BAG4, BAG6, BAIAP3, BAMBI, BBS1,
BBS7, BCAP31, BCAT1, BCL11A, BCL2L1, BCL2L13, BCL6, BCL7A, BCL9L, BCO2, BCORL1, BDP1, BGN, BLTP1, BLTP3B, BLVRB, BMPR1A, BPGM, BPTF, BRAP, BRD1, BRD2, BRD4, BRINP2, BRSK1,
BRSK2, BRWD3, BSN, BTBD1, BTBD10, BTBD9, BTG1, BTG3, BTRC, C11orf68, C11orf87, C14orf132, C15orf40, C19orf38, C1GALT1C1, C1QL2, C3, CA8, CAB39, CABP1, CACHD1, CACNA1E, CACNA2D1, CACNB2, CACNG3,
CACUL1, CAD, CADM2, CADM3, CADM4, CADPS, CALHM1, CAMK1D, CAMK2B, CAMK2G, CAMK2N2, CAMK4, CAMSAP1, CAMTA1, CAND1, CAP2, CAPN1, CAPN2, CAPRIN1, CAPZB, CARHSP1, CARTPT, CASK, CASTOR2, CAVIN1,
CBX6, CCDC112, CCDC158, CCDC171, CCDC28A, CCDC32, CCDC47, CCDC87, CCNT1, CCSER1, CCT4, CCT6A, CCT8, CD109, CD164, CD47, CD83, CDC34, CDC42BPA, CDC42BPB, CDC50A, CDCA8, CDH2, CDH22, CDIPT,
CDK17, CDK18, CDK19, CDK5, CDK5R1, CDK5RAP1, CDKL3, CDKN2AIP, CDON, CDR2L, CDYL2, CEMIP2, CEP104, CEP126, CEP15, CEP170, CEP63, CEP68, CEPT1, CERS5, CFAP221, CFAP36, CFDP1, CGNL1, CHD3,
CHD6, CHD7, CHIC1, CHKA, CHL1, CHMP1B, CHMP4B, CHPF, CHRDL1, CHRM1, CHRM2, CHRM3, CHRNB2, CHST10, CHST12, CHSY3, CIC, CITED1, CKAP5, CLASP1, CLCN6, CLIP2, CLIP4, CLMP, CLPTM1,
CLPX, CLSTN1, CLSTN3, CLVS1, CLVS2, CMTM5, CMTR1, CNKSR2, CNOT1, CNP, CNRIP1, CNST, CNTN2, CNTNAP2, CNTNAP5, COBL, COL12A1, COL21A1, COL25A1, COL4A1, COL8A1, COLGALT2, COLQ, COPG2, CORO1C,
CORO2B, COX11, COX16, COX6C, COX8A, CP, CPD, CPEB1, CPLX2, CPNE2, CPNE3, CPSF1, CPSF7, CRBN, CREBBP, CREBL2, CSF1, CSMD1, CSMD2, CSMD3, CSNK1A1, CSNK1E, CSPP1, CSTF2T, CSTF3,
CTBS, CTDP1, CTIF, CTNNA2, CTSA, CTSS, CTTNBP2, CTU2, CUL2, CUL3, CWF19L2, CXCL14, CYB561, CYB5B, CYP26B1, CYP2J2, CYP4F3, CYP4V2, DAAM1, DAAM2, DAG1, DAGLB, DAPK1, DBN1, DBNDD2,
DCAF1, DCAF11, DCAF16, DCAF6, DCAF8, DCBLD2, DCK, DCLK2, DCN, DCP1B, DCP2, DCTN4, DCTPP1, DCUN1D2, DDB1, DDOST, DDX17, DDX18, DDX23, DDX50, DDX54, DDX59, DDX6, DENND11, DENND5A,
DENR, DERL1, DGKH, DGLUCY, DGUOK, DHCR24, DHRS11, DHX15, DHX9, DIAPH2, DIDO1, DIP2C, DIS3L2, DISP2, DISP3, DLC1, DLD, DLG2, DLGAP1, DLGAP2, DLGAP3, DLGAP4, DLL4, DLST, DNAH6,
DNAJB2, DNAJB5, DNAJC11, DNAJC16, DNAJC6, DNHD1, DNM1, DNM2, DNM3, DNMT3A, DNTTIP1, DOCK10, DOCK3, DOCK4, DOCK7, DOCK9, DOP1A, DPP9, DPYSL2, DPYSL3, DR1, DRAM2, DROSHA, DST, DSTYK,
DTNA, DUS4L-BCAP29, DUSP1, DUSP16, DUSP6, DVL1, DVL3, DYM, DYNC1H1, DYNC1I1, DYNC2H1, DYNLL1, DYNLRB1, DZIP3, EBF1, EDEM3, EDIL3, EEF1A1, EEF1D, EEF1G, EEIG1, EFNA3, EFNA5, EFNB2, EFR3A,
EFTUD2, EGFL7, EHD1, EHD2, EHF, EI24, EID2, EIF2AK3, EIF2B2, EIF2B3, EIF3D, EIF4A3, EIF4ENIF1, EIF4G3, EIF5A, EIF5A2, EIF5B, EIPR1, ELAC2, ELAPOR2, ELAVL1, ELFN2, ELMO1, ELMOD1, ELOVL7,
EMD, EMILIN1, EMSY, ENC1, ENG, ENOX2, ENPP2, ENSG00000173366, ENSG00000197991, ENSG00000214265, ENSG00000241489, ENSG00000249590, ENSG00000255508, ENSG00000255639, ENSG00000256349, ENSG00000257767, ENSG00000258465, ENSG00000258653, ENSG00000258790, ENSG00000259164, ENSG00000260272, ENSG00000260729, ENSG00000260836, ENSG00000264813, ENSG00000268614,
ENSG00000272772, ENSG00000273088, ENSG00000273167, ENSG00000273217, ENSG00000275163, ENSG00000282278, ENSG00000283189, ENSG00000283228, ENSG00000283765, ENSG00000284431, ENSG00000285130, ENSG00000285238, ENSG00000285505, ENSG00000285542, ENSG00000285547, ENSG00000285708, ENSG00000285777, ENSG00000285827, ENSG00000285953, ENSG00000287725, ENSG00000288053, ENSG00000288520, ENSG00000288674, ENSG00000288683, ENSG00000289027,
ENSG00000289517, ENSG00000289720, ENSG00000290149, ENSG00000290230, ENSG00000290315, ENSG00000290316, ENTPD3, ENTPD4, ENTPD6, ENY2, EP300, EPB41L1, EPB41L2, EPB41L3, EPB41L5, EPDR1, EPHA6, EPHA7, EPHX1, EPN3, EPS15, ERBB4, ERC1, ERC2, ERI2,
ERICH3, ERMN, ERO1A, ERP44, ESRRG, ESYT2, ESYT3, ETNPPL, ETS2, ETV3, EXOC2, EXOC4, FAF1, FAF2, FAIM2, FAM120A, FAM120B, FAM135B, FAM161A, FAM163B, FAM171A1, FAM171B, FAM181B, FAM20A, FAM219A,
FAM219B, FAM234A, FAM234B, FAM32A, FAM43A, FAM53B, FANCB, FANCL, FAR1, FASN, FASTKD1, FAT3, FAT4, FBP1, FBXL16, FBXL19, FBXL5, FBXO11, FBXO2, FBXO45, FECH, FERMT2, FEZ1, FGD6, FGF1,
FGF12, FGF14, FGFR2, FGL2, FHIP1B, FHIP2B, FHOD3, FIP1L1, FKBP10, FKBP1A, FKBP4, FKBP5, FKBP8, FLAD1, FLNA, FLRT1, FLRT2, FMN2, FNIP1, FOXC1, FOXG1, FOXN3, FOXO1, FOXO3B, FRAS1,
FREM3, FRMD4A, FRRS1L, FRY, FRYL, FSTL1, FTSJ3, FUBP1, FUS, FUT8, FXR2, GAB1, GABARAPL2, GABRA1, GABRA2, GABRA3, GABRA4, GABRA5, GABRB1, GABRB2, GABRB3, GABRG2, GAD1, GAD2, GALC,
GALNT1, GALNT17, GAP43, GAREM1, GARS1, GATB, GBF1, GBP4, GCH1, GDAP1, GDAP1L1, GDAP2, GEMIN2, GEMIN4, GET1, GFPT1, GHITM, GIGYF2, GIMAP7, GIMAP8, GJA1, GLB1, GLIPR2, GLS, GLS2,
GLYR1, GMPPA, GNB4, GNL3, GNS, GOLGA3, GOLGA4, GOLM1, GOLPH3L, GORASP2, GPAA1, GPALPP1, GPATCH11, GPATCH3, GPATCH8, GPD2, GPHN, GPR155, GPR17, GPR180, GPR27, GPR37, GPRC5B, GPT2, GPX3,
GRB2, GRIA3, GRIA4, GRIN2A, GRIN2B, GRIN2D, GRINA, GRK3, GRM1, GRM3, GRM5, GSK3B, GSN, GTF2A1, GTF2E2, GTF3C1, GTF3C2, GTPBP6, GUCY1A1, GUCY1A2, H1-10, H1-4, H2BC5, HACD2, HADH,
HADHB, HARS2, HCFC1, HDAC5, HDGFL3, HDIP1, HEATR1, HEATR5B, HECTD2, HECTD3, HECTD4, HECW1, HECW2, HEG1, HELZ, HEPACAM, HERC1, HEXA, HHIP, HIVEP1, HK1, HLA-DQA2, HLF, HMBS, HMGB2,
HMOX2, HNRNPH3, HNRNPL, HNRNPLL, HNRNPUL1, HOMER1, HPCA, HPCAL1, HS3ST4, HS6ST3, HSD17B12, HSD17B8, HSP90AB1, HSPA13, HSPA1L, HSPA9, HSPB1, HSPD1, HSPE1-MOB4, HTR2A, HTR3B, HUWE1, IAH1, IARS1, IBTK,
ICA1, ICAM5, IDE, IDH3G, IDS, IER5, IFI27L2, IFIT2, IGF1R, IGF2R, IGSF11, IGSF21, IL1RAPL1, IL6ST, ILDR2, ING4, INPP5B, INTS1, IP6K1, IQCJ-SCHIP1, IQGAP1, IQSEC1, IQSEC2, IRF2BP2, ISG20L2,
ISLR, ISOC2, ITCH, ITGA4, ITGB3, ITGB4, ITIH5, ITPRID2, ITSN1, JADE1, JAM2, JPH4, KALRN, KANSL2, KAT2B, KAT6B, KAZN, KBTBD11, KBTBD7, KCNA1, KCNA3, KCNAB2, KCNC1, KCND3, KCNJ10,
KCNJ8, KCNK1, KCNK2, KCNMB2, KCNS1, KCNT1, KCTD13, KCTD2, KCTD4, KDM2B, KDM3A, KDM3B, KDM4B, KDM5A, KDM5C, KDM7A, KDR, KHDC4, KHDRBS3, KIAA0232, KIAA0513, KIAA0586, KIAA0825, KIAA1217, KIAA1549L,
KIAA1755, KIDINS220, KIF13A, KIF13B, KIF1B, KIF21B, KIF25, KIF3B, KIF3C, KIF5C, KLF12, KLF8, KLHDC2, KLHL11, KLHL15, KLHL18, KLHL24, KLHL42, KMT2B, KMT5B, KNDC1, KPNA4, KPNA5, KPNB1, KRTCAP2,
KSR2, L1CAM, L3MBTL2, LAMB1, LANCL1, LAPTM4B, LARGE1, LARP4, LASP1, LDHA, LDHD, LDLRAD3, LDLRAD4, LEMD2, LENG8, LFNG, LGI1, LIG3, LIG4, LIMA1, LIMCH1, LIN54, LIN7C, LIPA, LMBRD1,
LMBRD2, LMLN, LMO7, LMTK2, LNPK, LOC128031833, LONRF2, LPAR1, LPCAT4, LRBA, LRFN5, LRP1, LRPPRC, LRRC28, LRRC40, LRRC59, LRRC7, LRRC8A, LRRC8B, LRRC8D, LRRK2, LRRN1, LRRN3, LRRTM4, LRTM2,
LRWD1, LSM14B, LSR, LTA4H, LTBP1, LTN1, LY6H, LYSMD3, LZTS3, MAB21L1, MACF1, MACIR, MAGED1, MAGED2, MAGED4B, MAGEF1, MAGI1, MAL2, MALSU1, MAN1B1, MAN1C1, MAN2A2, MANBAL, MANSC1, MAOA,
MAOB, MAP1A, MAP1B, MAP2, MAP2K4, MAP3K2, MAP3K7, MAP4, MAP4K3, MAP7, MAPK9, MAPRE2, MAPT, MARCHF7, MARCHF9, MARCKS, MARCKSL1, MARK1, MARK3, MARS1, MAST1, MAST3, MATR3, MBD5, MBOAT7,
MBTD1, MC4R, MCC, MCM2, MCM3, MCM3AP, MCM4, MCTP1, MDN1, ME1, MED12L, MED13L, MED16, MEF2C, MEGF8, MEGF9, MEIS1, MEIS2, METAP1, MFHAS1, MFSD2A, MICAL2, MID2, MIEN1, MIER3,
MIGA1, MIGA2, MINK1, MLEC, MMADHC, MMD, MMP15, MMP16, MMP2, MOBP, MOG, MON2, MPDZ, MPHOSPH9, MPI, MPRIP, MRAS, MRPS18B, MRPS18C, MRPS21, MRPS27, MRTFA, MRTFB, MSANTD3-TMEFF1, MSL1,
MSX1, MT-CYB, MT-ND5, MTA2, MTCH1, MTCL1, MTF2, MTFP1, MTHFD1, MTHFD2, MTMR12, MTMR9, MTSS2, MTURN, MTUS1, MVB12B, MYCBP2, MYEF2, MYH10, MYH11, MYH14, MYH9, MYL6B, MYLK, MYO18A,
MYO1B, MYO5C, MYO6, NAA38, NACA, NACC1, NADK2, NADSYN1, NAMPT, NAPB, NARS2, NAT10, NAV2, NBAS, NBDY, NBEA, NBEAL2, NBL1, NCAM1, NCBP1, NCEH1, NCKIPSD, NCOA3, NCOA6, NCOA7,
NCOR1, NCS1, NDFIP1, NDST1, NDUFA10, NDUFA6, NDUFA9, NDUFAF1, NECAB1, NECAP1, NEDD4, NEDD4L, NEFM, NEGR1, NEK7, NELFB, NELL1, NELL2, NET1, NETO1, NEXMIF, NFASC, NFE2L1, NFIL3, NFIX,
NFKBIZ, NGEF, NHERF1, NHS, NICN1, NID1, NISCH, NIT1, NKAP, NKRF, NKTR, NME1-NME2, NME2, NMNAT2, NMT2, NNT, NOC2L, NOL10, NOL4, NOL4L, NOLC1, NOMO1, NOMO2, NOP10, NOS1,
NOS1AP, NPC1, NPEPPS, NPHP3-ACAD11, NPR3, NPTX1, NPTXR, NR1D1, NR2C1, NR2C2, NR2F1, NR3C2, NRG3, NRN1, NRP1, NRXN1, NRXN3, NSF, NSG1, NT5DC1, NTM, NTRK3, NUAK1, NUDCD3, NUFIP1,
NUMA1, NUP93, NXF1, NXPE3, OCRL, ODF2, OGDHL, OGFR, OGT, OPA1, OPHN1, OSBPL3, OSBPL6, OSBPL8, OSGEPL1, OTOG, OTULIN, OXSM, OXSR1, PABPC1, PAICS, PAK1, PAK2, PAK3, PALM,
PALM2AKAP2, PALS1, PANX1, PAPOLG, PAQR3, PAQR8, PAQR9, PARL, PARVA, PAXBP1, PBX3, PC, PCBP1, PCDH11Y, PCDH17, PCDH19, PCDH20, PCDH9, PCDHA1, PCDHA10, PCDHA11, PCDHA12, PCDHA13, PCDHA2, PCDHA3,
PCDHA4, PCDHA5, PCDHA6, PCDHA7, PCDHA8, PCDHA9, PCDHAC1, PCDHAC2, PCDHGA1, PCDHGA10, PCDHGA11, PCDHGA12, PCDHGA2, PCDHGA3, PCDHGA4, PCDHGA5, PCDHGA6, PCDHGA7, PCDHGA8, PCDHGA9, PCDHGB1, PCDHGB2, PCDHGB3, PCDHGB4, PCDHGB5,
PCDHGB6, PCDHGB7, PCDHGC3, PCDHGC4, PCDHGC5, PCF11, PCLO, PCM1, PCNX2, PCSK1, PDCD6IP, PDE2A, PDE4DIP, PDE8A, PDE8B, PDGFRA, PDGFRB, PDIA6, PDLIM7, PDS5B, PDZD2, PDZD8, PEAK1, PEBP1, PELP1,
PEX13, PEX19, PEX26, PEX5L, PEX6, PFKFB3, PFKP, PGAP4, PGM2L1, PGM5, PHACTR1, PHC2, PHC3, PHETA2, PHF14, PHF3, PHGDH, PHLDB1, PHLDB2, PHYH, PI4KA, PIAS2, PIEZO1, PIGS, PIGV,
PIK3AP1, PIK3C2B, PIK3CA, PIK3IP1, PINX1, PIP4K2A, PIP4K2C, PITPNB, PITPNM2, PITPNM3, PKIA, PKP4, PLBD2, PLCB1, PLCB4, PLEKHA3, PLEKHG3, PLEKHG5, PLEKHH3, PLK2, PLP1, PLPP2, PLPPR4, PLSCR3, PLTP,
PLXNC1, PMEPA1, PNN, PNOC, PNPLA6, PNRC1, PODXL, POLDIP3, POLR1C, POLR3A, POP1, PORCN, PPFIA2, PPL, PPM1D, PPM1E, PPME1, PPP1CC, PPP1R12A, PPP1R12B, PPP1R15B, PPP1R16B, PPP1R1B, PPP2R1A, PPP2R1B,
PPP2R2C, PPP2R3C, PPP2R5C, PPP2R5D, PPP4C, PPP4R4, PPTC7, PRDM15, PRDM16, PRDM2, PRDX1, PRELP, PREP, PREPL, PRH1-PRR4, PRKACB, PRKAG2, PRKAR1A, PRKAR1B, PRKAR2A, PRKCA, PRKCB, PRKCD, PRKCE, PRKCZ,
PRKDC, PRORP, PRPF19, PRPF38B, PRPF4, PRR12, PRR4, PRRC1, PRRC2A, PRRC2B, PRRC2C, PRRG1, PRUNE2, PSAP, PSAT1, PSEN1, PSEN2, PSMA6, PSMB2, PSMC4, PSMD14, PSMD6, PSMF1, PSRC1, PTBP2,
PTCD3, PTCHD1, PTCHD4, PTDSS2, PTEN, PTGFRN, PTGS1, PTHLH, PTK2, PTPN1, PTPN12, PTPN18, PTPN23, PTPN6, PTPN9, PTPRC, PTPRD, PTPRE, PTPRG, PTPRK, PTPRM, PTPRN, PTPRO, PTPRR, PTPRT,
PTPRZ1, PUM1, PURA, PXK, PYGB, QPRT, R3HCC1L, R3HDM1, RAB11FIP1, RAB33A, RAB5A, RAB5C, RAB6B, RAB9B, RABGAP1, RABGAP1L, RAD54L2, RAF1, RALA, RALGAPA1, RALGAPA2, RAMP1, RAN, RAP1GAP2, RAP1GDS1,
RAP2A, RAP2B, RAPGEF1, RAPGEF3, RAPGEF4, RAPGEF5, RAPGEF6, RAPGEFL1, RASA3, RASAL2, RASGRF1, RASGRP1, RASL11B, RBBP5, RBFOX2, RBM14, RBM17, RBM18, RBM19, RBM4B, RBM6, RBMS1, RC3H1, RCL1, RCOR2,
RDX, RECK, REEP1, REEP2, REEP5, RELCH, RELN, RETREG2, RETREG3, REV1, REV3L, RFK, RFT1, RFTN1, RGMA, RGPD3, RGS4, RGS6, RGS7BP, RHOQ, RIC8B, RIMS2, RIMS3, RINT1, RIOK2,
RLIM, RND1, RND2, RNF128, RNF13, RNF152, RNF19A, RNF213, RNGTT, RORB, RPA2, RPAP2, RPL13, RPL13A, RPL27, RPL28, RPRD1A, RPS6, RPS6KA4, RPS6KA5, RPS6KB1, RRBP1, RRM2B, RSPO2, RSRC2,
RTKN, RTL10, RTL5, RTL6, RTN3, RUFY1, RUFY3, RUNDC3B, RUSC2, RWDD2A, RWDD2B, RXFP1, RXRB, RYBP, RYK, RYR2, S1PR2, SACM1L, SAFB2, SALL1, SALL2, SAMD4A, SAMD4B, SAMD8, SAP130,
SART3, SASH1, SATB1, SAV1, SC5D, SCAF8, SCAI, SCAMP2, SCAMP5, SCAPER, SCD5, SCG2, SCHIP1, SCN1A, SCN2A, SCN3B, SCN8A, SCOC, SCPEP1, SCRN3, SCYL2, SDC3, SDCBP, SDF4, SDHAF3,
SDR39U1, SEC14L1, SEC14L6, SEH1L, SEL1L, SEMA4A, SEMA4C, SEMA5B, SEMA6A, SEMA6C, SEMA6D, SEMA7A, SENP5, SENP6, SEPTIN4, SEPTIN9, SERAC1, SERF2, SERINC5, SERPINF1, SERPING1, SERPINI1, SESN1, SESTD1, SETD3,
SETX, SEZ6L2, SF3A1, SF3B4, SGIP1, SGK1, SGPP1, SGSM1, SGSM3, SH3D19, SH3GL1, SHC3, SHISA4, SHISA9, SHLD1, SHLD3, SHTN1, SIDT2, SIK3, SIN3B, SIPA1L2, SKP1, SLAIN2, SLBP, SLC12A2,
SLC12A4, SLC12A5, SLC12A6, SLC16A7, SLC17A5, SLC17A6, SLC19A1, SLC1A2, SLC1A3, SLC1A4, SLC22A5, SLC23A2, SLC24A2, SLC25A16, SLC25A4, SLC25A40, SLC25A46, SLC25A5, SLC29A4, SLC2A12, SLC2A13, SLC2A4, SLC30A1, SLC30A9, SLC35A5,
SLC35F1, SLC35H1, SLC38A2, SLC38A9, SLC39A14, SLC39A3, SLC49A4, SLC4A10, SLC4A8, SLC52A2, SLC60A1, SLC61A1, SLC6A1, SLC6A12, SLC6A15, SLC6A17, SLC7A1, SLC7A14, SLC7A3, SLC8A1, SLC9A6, SLC9B2, SLCO1A2, SLCO3A1, SLF1,
SLIT2, SLIT3, SLITRK1, SLITRK2, SLITRK3, SLITRK5, SLX4, SMARCA2, SMARCAD1, SMC5, SMCHD1, SMCR8, SMIM14, SMPD1, SMU1, SMYD3, SNAI2, SNRPN, SNTA1, SNX19, SNX30, SNX33, SOBP, SOCS3, SOCS7,
SORBS1, SORBS2, SORBS3, SORL1, SORT1, SOX5, SOX7, SPAG7, SPARC, SPATA13, SPATA7, SPECC1L, SPEG, SPHK2, SPHKAP, SPIN1, SPIN3, SPOCK2, SPOP, SPPL2A, SPRYD7, SPTAN1, SPTBN2, SPTSSB, SRD5A1,
SREBF2, SRGAP2, SRGAP3, SRP68, SRPK2, SRRM1, SRRT, SRSF1, SS18, SSTR1, SSU72, SSX2IP, ST13, ST3GAL5, ST6GALNAC3, ST8SIA3, STAC2, STAM, STAM2, STAMBP, STARD4, STARD8, STAT4, STAT5B, STC1,
STEAP4, STIP1, STK3, STK38L, STK39, STRAP, STX17, STXBP1, STXBP5, STXBP5L, STYX, SUCLG1, SUGT1, SULF2, SUSD4, SUSD6, SV2A, SV2B, SYN1, SYN2, SYN3, SYNE1, SYNGR1, SYNGR2, SYNJ1,
SYNJ2BP-COX16, SYNM, SYNPO, SYS1-DBNDD2, SYT11, SYT16, SYT17, SYT2, SYT7, SYTL5, SZT2, TAF1, TAF1B, TANC2, TANK, TAOK3, TAP1, TARBP1, TARS2, TARS3, TAX1BP1, TBC1D1, TBC1D17, TBC1D24, TBC1D9B,
TBCC, TBCD, TBCK, TBR1, TBXAS1, TCEA2, TCERG1, TCF12, TCF25, TCFL5, TCP11L2, TDG, TDRD1, TDRD3, TEFM, TELO2, TENT2, TENT4B, TERF2IP, TESPA1, TFCP2, TFG, TGFBR3, TGM2, TGOLN2,
THADA, THAP7, THAP9, THOC1, THRA, THRAP3, THSD7A, THY1, TIAL1, TIAM2, TIMM50, TIMP1, TIPRL, TJP1, TLCD3B, TLCD5, TLE3, TLE4, TLN1, TLN2, TM2D3, TM4SF1, TM9SF2, TMBIM1, TMC7,
TMCC2, TMCO1, TMEFF1, TMEFF2, TMEM126B, TMEM127, TMEM130, TMEM131, TMEM132B, TMEM135, TMEM147, TMEM150C, TMEM161A, TMEM163, TMEM167A, TMEM170B, TMEM177, TMEM178B, TMEM179, TMEM184B, TMEM219, TMEM230, TMEM234, TMEM242, TMEM256-PLSCR3,
TMEM278, TMEM35A, TMEM41B, TMEM59, TMTC1, TMTC2, TMUB2, TNIK, TNPO3, TNR, TNRC6C, TNS1, TNS3, TOLLIP, TOMM22, TOP1, TOX, TOX4, TP53BP1, TP53INP2, TPCN2, TPPP3, TPR, TPRA1, TPTEP2-CSNK1E,
TRAF6, TRAF7, TRANK1, TRAPPC2L, TRAPPC6A, TRAPPC9, TRHDE, TRIB1, TRIM2, TRIM24, TRIM3, TRIM33, TRIM37, TRIM39, TRIM44, TRIM46, TRMT5, TRO, TRPC4AP, TRPS1, TSC2, TSC22D1, TSC22D2, TSLIG2, TSPAN14,
TSPAN17, TSPAN33, TSPYL4, TSPYL5, TSR1, TTC1, TTC3, TTLL12, TTLL7, TTYH2, TUBGCP4, TUBGCP5, TUT7, TWF2, TXLNG, TYRO3, UBA1, UBA2, UBA6, UBASH3B, UBE2E1, UBE2K, UBE2Q1, UBE2QL1, UBE2R2,
UBE2S, UBE2W, UBE2Z, UBE3A, UBL3, UBN1, UBQLN1, UBR1, UBR3, UEVLD, UGDH, UGP2, UIMC1, UNC119, UNC13A, UNC13C, UNC5C, UNC79, UNC80, UPF1, UQCC1, UQCRB, URM1, UROD, USP10,
USP11, USP19, USP2, USP22, USP24, USP32, USP36, USP38, USP42, USP47, USP7, USP8, USP9Y, UTP20, UTS2R, VAMP1, VAT1L, VCAN, VCPIP1, VDAC1, VGF, VHL, VLDLR, VMA21, VPS13A,
VPS13B, VPS13D, VPS16, VPS35, VPS35L, VPS41, VPS4A, VPS72, VSTM4, VTA1, VWF, WAC, WAPL, WASF1, WASF3, WBP11, WDFY3, WDR17, WDR3, WDR45, WDR47, WDR59, WDR75, WDR91, WIPF1,
WIPF2, WIPI2, WRN, XK, XKR4, XPO6, XPOT, XPR1, XRCC5, XRCC6, XRN1, XYLB, YAP1, YBX1, YBX3, YIPF4, YPEL5, YTHDC1, YTHDF1, YTHDF2, YTHDF3, YWHAB, ZBED6, ZBED8, ZBTB1,
ZBTB16, ZBTB2, ZBTB24, ZC3H11A, ZC3H13, ZC3HC1, ZCCHC10, ZCCHC14, ZDBF2, ZDHHC15, ZDHHC17, ZDHHC21, ZDHHC22, ZDHHC9, ZER1, ZFAND6, ZFAT, ZFHX4, ZFP28, ZFP36, ZFYVE1, ZFYVE9, ZIC4, ZMAT4, ZMIZ1,
ZMYND11, ZNF180, ZNF207, ZNF236, ZNF280C, ZNF292, ZNF326, ZNF445, ZNF532, ZNF598, ZNF608, ZNF638, ZNF639, ZNF644, ZNF664, ZNF687, ZNF704, ZNF711, ZNF786, ZNF8, ZRANB2, ZYG11B

Targets supported by HITS-CLIP, PAR-CLIP (388):
MEX3B, POGZ, BCLAF1, ZMYM2, ACP2, ZFP36L1, DECR1, TM9SF4, DDX3X, LATS1, CCNL1, GMFB, CYFIP2, RALGAPB, SKAP2, ZNF462, HIVEP2, ZNF317, ISCU, ARID1B, FADS2, PARM1, ABL2, ZCCHC3, TM6SF1,
KCTD12, THAP4, UBR4, ARPP19, EIF5, TTC21B, ZBTB4, SEC23A, PPP2R2A, PPP1R10, NEO1, CBLL1, DDX3Y, SYNCRIP, ZFYVE16, COL5A2, YME1L1, AKT3, ZNF410, NSD3, SDAD1, ZBTB37, SRP72, ACTN4, ERG28,
SLC39A9, USP9X, FGF2, MGAT4A, TBCEL, RSF1, PIKFYVE, INTS6, SCD, CTNNB1, UNKL, RARS1, PNISR, LCMT2, ARHGAP35, SLC30A7, FASTKD5, NUP160, FAM168A, SUPT6H, DMXL1, IPO7, ADNP, SETD5, PURB,
FBXO7, SECISBP2L, NUCKS1, NDFIP2, HNRNPK, HLA-DPA1, COPS7A, NUP153, MBNL2, CSDE1, PSMD2, UBP1, WDR36, RAPGEF2, SLC38A1, IPCEF1, DICER1, CDC27, UBXN7, OTUD6B, EIF3A, FBXW7, SEC31A, CCNY, AFF4,
NR4A3, GOSR1, RC3H2, HMGXB4, GATAD2B, WASF2, BAZ2A, NCOA1, COQ10B, PRPF8, SAP18, TAOK1, SUPT16H, QKI, POGK, FOXP1, GNB1, PTDSS1, NFATC3, PTPRJ, ACIN1, OXTR, FIBP, LUZP1, ANKRD40,
GNPTAB, PLA2R1, PLEC, ARPC2, BUB3, TMEM198, NDC1, G3BP2, DYNC1LI1, APEH, ACACA, INPP5A, MSI2, WDR7, ZNF706, PPIG, AP3S1, LPP, PCNX1, KPNA3, DIP2B, CHD2, USP31, FAM199X, USPL1,
PPP4R3B, DYNLL2, SLC10A7, TAB3, DHX8, IFNAR1, FBXL17, MED1, YPEL2, SH2D3C, GCC2, BRD10, EPG5, EIF4G2, KPNA6, KAT6A, WNK1, PIP4K2B, SMG7, IER3, CALCOCO1, DDX21, DIAPH1, SPRY4, YWHAH,
JMY, KRIT1, UPF2, MTMR4, SBNO1, TBL1XR1, CUL4B, KMT2A, TOP2B, VPS37A, CHD4, SOAT1, IPO9, MTA3, TET3, ROCK2, ITSN2, TMED7, DNAJB14, RAB10, CNIH4, CEP350, EIF4G1, RPS8, ZHX1,
SMIM13, TGFBR1, KDM5B, ATXN2L, MIEF1, RBM26, FAM120C, SIPA1L1, PDE4B, ASH1L, PDHB, QSER1, B4GALT5, CLTC, SPATS2, ZNRF2, SON, WDR26, RIF1, CCND2, DEK, TRIO, RDH11, DLG1, BIRC6,
UHMK1, MAPK1IP1L, FLNB, ZBTB21, MKLN1, ABI2, IPO5, PJA2, DCAF12, PRKAB2, PDCD4, MFN2, MACROH2A1, ATF2, ACVR2B, THAP1, ZEB2, RBBP6, EXOSC10, HYCC2, UBAP2L, SP1, BNIP3L, FAM13B, PUM2,
CDKN1A, ZBTB20, ATL3, HIPK2, ITPR1, OXA1L, USP4, HTT, YWHAZ, NFAT5, MARCHF6, MGA, MBD2, SAMTOR, CPSF6, HNRNPR, SEC24D, VAPA, SMG1, SCAMP1, DDX42, PHB2, C5orf24, MAP4K4, RAB5B,
CPEB4, PPM1A, JKAMP, PDE4D, SUPT20H, ERBIN, ERCC6L2, TNRC6B, UBN2, CALM1, ATN1, CNOT6, FAM135A, GSK3A, CHD1, ATP6V1A, SRRM2, TPST1, ZMYM4, TCF4, LIN9, NR3C1, AGO2, SEC24B, EMC1,
ANKRD13C, NLK, IKZF2, PEA15, TNPO1, MPZL1, ZNF451, SFT2D2, VKORC1L1, CDC73, MSL2, MAN1A2, HNRNPF, IDI1, GALK2, EXOC3, MORN1, EWSR1, C2CD5, VPS13C, MTPN, MED13, ANKFY1, NPAT, BAZ2B,
KLF3, ZKSCAN1, GAN, CELF1, UBR5, USP37, XPNPEP3, ATF7IP, PIK3C3, ELF1, ARRDC3, CANX, POLK, PTAR1, HBP1, INSIG1, LRRC41, ARID1A, ZFC3H1, IRF9, USP5, ADIPOR2, RNPS1, RANBP2, FAM217B,
MAPK1, CYLD, GAS7, TFDP1, SPPL3, TRIP12, RPS6KA2, HNRNPA0, SRPRA, CCDC6, APC, SGPP2, SEC61A1, RMND5A, CPEB3, BRAF, TSC1, NFIB, DYRK1A, POLDIP2, TM9SF3, ZBTB44, OXR1, MAST2, SP4,
ZDHHC20, CNOT4, CSE1L, SEC24A, ADIPOR1, RNF139, TXNDC11, CHD9, HIPK1, CNOT8, CPSF3, NCOA2, SLC16A1

Targets supported by PAR-CLIP (802):
AAR2 ABHD18 ACBD3 ACBD5 ACTL6A ACTR2 ADAM17 ADAM19 ADAR ADGRG6 ADNP2 AFF1 AGPAT2 AHNAK AHR AICDA AIMP2 AIRIM AKAP11 AKIRIN1 ALG11 ALOX5AP AMBRA1 AMFR ANKRD10
ANKRD12 ANKRD17 ANKRD33B ANKRD52 ANKS6 AP1S3 AP3M1 AP4B1 APBB3 APEX1 APH1A APOBEC3C AQP3 ARF5 ARG1 ARHGAP5 ARHGEF11 ARID2 ARIH1 ARK2N ARL15 ARL4C ARL6IP1 ARL6IP6 ARMC8
ASCL4 ASF1A ASXL2 ATAD2 ATAD5 ATF7 ATG9A ATP13A3 ATP2B1 ATP2C1 ATP6V1B2 AVL9 BACH1 BAG2 BAG3 BAIAP2L1 BAX BAZ1A BBX BCL10 BCL2 BET1 BICRAL BIRC2 BIRC3
BIVM-ERCC5 BMF BMP2K BMPR2 BNIP1 BNIP3 BOD1L2 BRI3BP BRMS1L BRWD1 BTG2 BTK C1GALT1 C1QTNF3 C6orf62 CAMTA2 CAP1 CAPZA1 CARD8 CASC3 CASP7 CBFA2T2 CBLB CBX1 CBX4
CCAR2 CCDC117 CCDC149 CCDC50 CCL22 CCNA2 CCNB1 CCNE2 CCNI2 CCP110 CCR7 CD226 CD4 CD82 CDC42EP3 CDC42EP4 CDK2AP1 CDK6 CDR2 CEP112 CERK CERS2 CERS6 CFAP20 CFAP97
CFL1 CHCHD1 CHD8 CHMP1A CIPC CITED2 CKB CLDND1 CLIC1 CLN6 CLSPN CLUH CNBP CNIH1 CNN3 CNOT11 CNOT6L CNR2 CNTN5 COA8 COPB1 COPS2 COPZ1 CORO1A CORO2A
CPSF2 CREBRF CREBZF CRK CRYBG1 CSNK1G1 CSNK1G3 CSNK2A1 CTDNEP1 CTDSPL2 CTPS2 CTSH CTTNBP2NL CXorf38 CXXC1 DAZAP1 DAZAP2 DCLRE1A DCLRE1B DCP1A DDHD2 DDIT4 DENND2D DESI1 DHRS1
DHX33 DHX35 DIS3L DLG4 DOK3 DSE DTL DTNB DUSP18 DUSP2 DYNLT1 EBAG9 EEA1 EIF2A EIF2AK1 ELF2 ELK4 ELMO2 EMP2 ENO2 ENSA EP400 EPC1 ERF ERI3
ESF1 ETF1 ETNK1 ETS1 EVC EVI5 EXOC7 EYA1 EYA3 EZR FAM222B FARSB FASTK FASTKD4 FBN1 FBXL4 FBXO28 FBXO33 FBXO5 FCHO2 FCHSD2 FDFT1 FDPS FEM1B FEZ2
FGD4 FHIP1A FKBP11 FMNL3 FNBP4 FNDC3B FOSL2 FOXJ2 FOXP2 FRK FRS2 FSCN1 FSTL5 FUBP3 GABARAP GBP1 GCC1 GCN1 GCSAM GDE1 GEMIN8 GGNBP2 GIGYF1 GLCCI1 GLDC
GLE1 GMNN GNAI2 GNG2 GNPDA2 GOLT1B GOSR2 GPATCH2L GPCPD1 GPR107 GPR137B GPR45 GRAMD4 GSTCD GTPBP1 GTPBP10 GXYLT1 H2AC8 H2BC14 H2BC21 HBS1L HDGF HEBP2 HIF1A HINT1
HLA-B HLA-DQA1 HMG20A HNF1B HNRNPH2 HNRNPU HOMEZ HOXA5 HPSE2 HS2ST1 HSP90AA1 HSPA1B HSPA8 HSPH1 HVCN1 IFIT5 IFT46 IFT57 IGF2BP3 IKZF3 IL2RB ILRUN INO80D INO80E INTS10
INTS14 INTS2 INTS7 INVS IPO11 IRAG2 IRF1 IRF2 IRF8 ITGAE ITPR2 JMJD1C KANSL1 KBTBD2 KCNIP3 KCNK9 KCTD17 KCTD19 KCTD5 KDELR1 KDM2A KIAA0930 KIAA1549 KIF21A KIF2A
KIF5B KLF13 KLF9 KLHL20 KMT2C KMT2D KMT2E KPNA1 KRAS KRCC1 KRT10 KTN1 LBH LCOR LEMD3 LEPROTL1 LIMS1 LIN52 LMNB1 LNPEP LONRF1 LPGAT1 LRIF1 LRRC58 LSG1
LSM14A LUC7L2 LY86 MACC1 MAGEE1 MAGT1 MAML2 MAN1A1 MAP3K13 MAP3K14 MAP3K5 MAP7D1 MAPK6 MAPKAP1 MAPRE1 MARCHF1 MARK2 MBD4 MBD6 MBNL1 MBOAT1 MCU MDC1 MDFIC MDGA2
MED19 MED23 MEF2A MEF2D MEPCE METTL4 MEX3C MIA3 MIB1 MIDEAS MMS22L MOB3A MR1 MRPL19 MRPL3 MRPL30 MRPL42 MRPS7 MRRF MT-ND1 MT-ND4 MTERF1 MTMR3 MTR MTREX
MXD1 MYO1C MYO1D NAA60 NAGK NBEAL1 NCK1 NCK2 NCKAP1 NDRG3 NDST2 NDUFA8 NDUFS2 NECAP2 NECTIN3 NEMP1 NETO2 NF1 NFKBIA NHLRC2 NIF3L1 NINJ2 NME6 NMT1 NOCT
NOL7 NOL9 NOTCH2 NPM1 NQO1 NR1D2 NRBP1 NRIP1 NRM NRSN2 NSUN7 NTRK2 NUCLEOLIN NUFIP2 NUP205 NUP58 OARD1 OAS2 OAS3 OAZ2 OGFRL1 ORC2 OSBPL11 OSBPL9 OTX1
PABPC4 PAFAH1B1 PARP14 PARP2 PAWR PCDH10 PCGF3 PCNX4 PDE6D PDLIM5 PELI1 PELO PERP PFN1 PFN2 PHACTR4 PHAF1 PHB1 PHF12 PHF6 PHF8 PHIP PHLDA3 PHLPP2 PICALM
PIK3CD PIK3R3 PIK3R5 PIM1 PIM2 PKM PLAG1 PLCXD2 PLEKHB2 PLK1 PLP2 POLQ POLR2F POLR3G POR POU2F2 PPARGC1A PPIP5K2 PPM1K PPP1R11 PPP3CB PPP6C PPT1 PRC1 PRDM1
PRKAG1 PRKD2 PRMT5 PROSER1 PRR14L PSD4 PSMA1 PSMA5 PSMB5 PSMB7 PSME3 PSME4 PTK2B PTPN11 PTTG1IP PYGO2 RAB12 RAB14 RAB2A RAB3GAP1 RAB3GAP2 RAB8A RAB8B RAD21 RAD23B
RAD54B RAPH1 RASSF5 RAVER1 RBIS RBM12 RBM27 RBM28 RBM3 RBM33 RBM42 RELA RELB REXO1 RFFL RGL1 RGS1 RICTOR RIMKLA RIPK2 RMP64 RNASEH2B RNF111 RNF113B RNF125
RNF149 RNF216 RNF38 RNF4 RNF44 RNLS RORA RPA1 RPN1 RPP25L RPRD1B RPS29 RRAS2 RREB1 RRM1 RRP9 RUBCN RUNX3 RUSF1 SACS SAE1 SCAF4 SCAP SDE2 SEC16A
SEC23IP SEC62 SEPHS1 SERP1 SERPINB8 SERPINH1 SERTAD2 SERTAD3 SESN3 SET SETD1A SETD1B SETD2 SETD7 SF3B1 SF3B6 SGPL1 SH3GL2 SH3PXD2A SH3PXD2B SHFL SHISA5 SHOC2 SIK1 SIK2
SLAMF1 SLAMF6 SLC11A1 SLC11A2 SLC16A6 SLC1A5 SLC25A28 SLC2A1 SLC30A6 SLC35B4 SLC35E2B SLC35E4 SLC35F2 SLC39A1 SLC5A3 SLC60A2 SLC6A9 SLC71A1 SLC71A3P SLC7A11 SLK SMAD7 SMC1A SMNDC1 SMYD2
SNRNP200 SNRNP27 SNRNP40 SNX1 SNX18 SNX2 SNX25 SNX5 SOCS4 SPATS2L SPCS3 SPEN SPOPL SPRED1 SPTSSA SRF SRSF10 SRSF2 SRSF6 SSH1 SSH2 SSR3 ST8SIA4 STAG2 STAT1
STAT3 STIM1 STK4 STRN3 STRN4 STX2 STX6 SUGP2 SUN1 SUZ12 SWAP70 SYNPO2 TAB2 TAF2 TBC1D12 TBC1D31 TBC1D4 TCEANC2 TCF20 TDP1 TEF TENM2 TENT5C TEP1 TET1
TEX2 THOC6 TIMCC TKT TLK1 TM7SF3 TMED8 TMEM106A TMEM107 TMEM109 TMEM138 TMEM184C TMEM192 TMEM214 TMEM248 TMEM259 TMEM50B TMPO TNFSF13B TNFSF9 TNKS TNKS2 TNRC18 TNRC6A TOB1
TOM1L2 TOP2A TOPORS TOX3 TP53INP1 TPD52 TPI1 TPM4 TRAM2 TRAPPC10 TRIM22 TRIM28 TRMT10C TRMT1L TRMT61A TRPM7 TSC22D3 TSG101 TSGA10 TSLIG3A TSPAN31 TSPYL1 TTBK2 TTC9 TUBA4A
TUBB TUBG1 TUT1 TXN2 TXNDC12 TZMP1 UBAP1 UBE2A UBE2D4 UBE2N UBE2T UBE4A UBL5 UBR2 UBXN4 UHRF2 USF3 USP14 USP15 USP25 USP28 USP34 UTP4 VAMP2 VEZF1
WARS1 WBP1L WDR48 WIZ WWP1 XBP1 XPO1 XPO4 XRN2 YEATS2 YOD1 YWHAG ZBED3 ZBTB38 ZBTB39 ZC3H12C ZCCHC2 ZDHHC3 ZFAND4 ZFHX3 ZFP91 ZFR ZIC2 ZMYM3 ZNF141
ZNF146 ZNF148 ZNF217 ZNF253 ZNF257 ZNF318 ZNF429 ZNF43 ZNF438 ZNF449 ZNF460 ZNF484 ZNF493 ZNF558 ZNF609 ZNF623 ZNF626 ZNF66 ZNF681 ZNF710 ZNF770 ZNF800 ZNF827 ZNF850 ZNFX1
ZSWIM6 ZWINT
